RpoH iModulon
Escherichia coli K-12 MG1655, iModulonDB, dataset precise278

Regulator: RpoH
Function: Heat shock response
Category: Stress Response
Overlap with the known regulon: precision 100%, recall 10%
Method: independent component analysis of an RNA expression compendium
Expression variance explained: 0.16%

Member genes:
- dnaJ (b0015): chaperone protein DnaJ [Post-translational modification, protein turnover,and chaperones]
- dnaK (b0014): chaperone protein DnaK [Post-translational modification, protein turnover,and chaperones]
- htpG (b0473): chaperone protein HtpG [Post-translational modification, protein turnover,and chaperones]
- ycjX (b1321): DUF463 domain-containing protein YcjX [Function unknown]
- ycjF (b1322): conserved inner membrane protein YcjF [Function unknown]
- clpB (b2592): ClpB chaperone [Post-translational modification, protein turnover,and chaperones]
- ibpB (b3686): small heat shock protein IbpB [Post-translational modification, protein turnover,and chaperones]
- ibpA (b3687): small heat shock protein IbpA [Post-translational modification, protein turnover,and chaperones]
- hslU (b3931): ATPase component of the HslVU protease [Post-translational modification, protein turnover,and chaperones]
- hslV (b3932): peptidase component of the HslVU protease [Post-translational modification, protein turnover,and chaperones]
- fxsA (b4140): protein FxsA [Function unknown]
- groS (b4142): cochaperonin GroES [Post-translational modification, protein turnover,and chaperones]
- groL (b4143): chaperonin GroEL [Post-translational modification, protein turnover,and chaperones]
